Disease: Joubert syndrome 5
Species: Homo sapiens
Database: GenCC gene-disease validity submissions
Identifier: MONDO:0012432

Genes (1):
- CEP290 (centrosomal protein 290): strong (autosomal recessive, Labcorp Genetics (formerly Invitae)) PMID:16909394 PMID:17345604; definitive (autosomal recessive, G2P) PMID:16682970 PMID:16682973
